Organism: Mus musculus
Source: MSigDB 2026.2.Mm, Reactome pathways

Members (134):
Fcer1a, Fcer1g, Fos, Grap2, Grb2, Hras, Ighe, Ighv1-11, Ighv1-12, Ighv1-15, Ighv1-16, Ighv1-18, Ighv1-19, Ighv1-20, Ighv1-22, Ighv1-23, Ighv1-24, Ighv1-26, Ighv1-31, Ighv1-34, Ighv1-36, Ighv1-37, Ighv1-39, Ighv1-4, Ighv1-42,
Ighv1-43, Ighv1-47, Ighv1-49, Ighv1-5, Ighv1-50, Ighv1-52, Ighv1-53, Ighv1-54, Ighv1-55, Ighv1-56, Ighv1-58, Ighv1-59, Ighv1-61, Ighv1-62-2, Ighv1-62-3, Ighv1-63, Ighv1-64, Ighv1-66, Ighv1-67, Ighv1-69, Ighv1-7, Ighv1-71, Ighv1-72, Ighv1-74, Ighv1-75,
Ighv1-76, Ighv1-77, Ighv1-78, Ighv1-80, Ighv1-81, Ighv1-82, Ighv1-84, Ighv1-85, Ighv1-9, Ighv11-1, Ighv11-2, Ighv12-3, Ighv14-1, Ighv14-2, Ighv14-3, Ighv14-4, Ighv15-2, Ighv3-1, Ighv3-3, Ighv3-4, Ighv3-5, Ighv3-6, Ighv3-8, Ighv4-1, Ighv5-12,
Ighv5-12-4, Ighv5-16, Ighv5-2, Ighv5-4, Ighv5-6, Ighv5-9, Ighv5-9-1, Ighv8-11, Ighv8-12, Ighv8-13, Ighv8-2, Ighv8-4, Ighv8-5, Ighv8-6, Ighv8-8, Ighv8-9, Igkv1-131, Igkv1-132, Igkv1-133, Igkv1-135, Igkv1-35, Igkv11-125, Igkv12-98, Igkv13-84, Igkv13-85,
Igkv15-103, Igkv17-121, Igkv18-36, Igkv2-109, Igkv2-137, Igkv20-101-2, Igkv8-21, Iglc1, Iglc2, Igll1, Jun, Kras, Lat, Lcp2, Lyn, Map2k4, Map2k7, Mapk1, Mapk10, Mapk3, Mapk8, Mapk9, Ms4a2, Pak1, Pak2,
Plcg1, Plcg2, Rac1, Shc1, Sos1, Syk, Vav1, Vav2, Vav3

Set: REACTOME_FCERI_MEDIATED_MAPK_ACTIVATION
FCERI mediated MAPK activation
Exact source: R-MMU-2871796
